developmental cell growth
Mus musculus, Gene Ontology annotations

The growth of a cell, where growth contributes to the progression of the cell over time from one condition to another.

Identifier: GO:0048588
Synonyms: developmental growth of a unicellular organism
Parent terms: is a cell growth; is a developmental growth; part of cell development
Child terms with annotated genes: oocyte growth (3); post-embryonic cardiac muscle cell growth involved in heart morphogenesis (1); chondrocyte hypertrophy (8); primary spermatocyte growth (1); glial cell growth (1); collateral sprouting (16); sprouting of injured axon (1); cell growth involved in cardiac muscle cell development (16); neuron projection extension (90)
Aspect: biological process
Evidence codes: ISS sequence or structural similarity

Genes annotated directly (1):
- Arih2 (ariadne RBR E3 ubiquitin protein ligase 2): involved in, ISS

Further genes annotated to more specific terms (132):
- Nrp2 (neuropilin 2)
- Cyfip2 (cytoplasmic FMR1 interacting protein 2)
- Wasf1 (WASP family, member 1)
- Cyfip1 (cytoplasmic FMR1 interacting protein 1)
- Lhx2 (LIM homeobox protein 2)
- Aurka (aurora kinase A)
- Impact (impact, RWD domain protein)
- Ndel1 (nudE neurodevelopment protein 1 like 1)
- Plxna1 (plexin A1)
- Pdlim5 (PDZ and LIM domain 5)
- Cst5 (cystatin D)
- Ddr1 (discoidin domain receptor family, member 1)
- Gdf9 (growth differentiation factor 9)
- Vcl (vinculin)
- Plxna3 (plexin A3)
- Ang2 (angiogenin, ribonuclease A family, member 2)
- Smo (smoothened, frizzled class receptor)
- Septin7 (septin 7)
- Nppa (natriuretic peptide type A)
- Dcaf13 (DDB1 and CUL4 associated factor 13)
- Akap13 (A kinase anchor protein 13)
- Pou4f3 (POU domain, class 4, transcription factor 3)
- Sox9 (SRY (sex determining region Y)-box 9)
- Gsk3b (glycogen synthase kinase 3 beta)
- Postn (periostin, osteoblast specific factor)
- Cpne1 (copine I)
- Nfix (nuclear factor I/X)
- Sema5a (sema domain, seven thrombospondin repeats (type 1 and type 1-like), transmembrane domain (TM) and short cytoplasmic domain, (semaphorin) 5A)
- Kmt2d (lysine (K)-specific methyltransferase 2D)
- Raph1 (Ras association (RalGDS/AF-6) and pleckstrin homology domains 1)
- Sdc3 (syndecan 3)
- Flrt3 (fibronectin leucine rich transmembrane protein 3)
- Edn2 (endothelin 2)
- Agt (angiotensinogen)
- Emx1 (empty spiracles homeobox 1)
- Ednra (endothelin receptor type A)
- Snx32 (sorting nexin 32)
- Tsc22d4 (Tsc22 domain family, member 4)
- Cttn (cortactin)
- Adra1a (adrenergic receptor, alpha 1a)
- Slit1 (slit guidance ligand 1)
- Tgfbr2 (transforming growth factor, beta receptor II)
- Prkg1 (protein kinase, cGMP-dependent, type I)
- Auts2 (autism susceptibility candidate 2)
- Mir124a-1 (microRNA 124a-1)
- Tiam1 (T cell lymphoma invasion and metastasis 1)
- Alcam (activated leukocyte cell adhesion molecule)
- Stk11 (serine/threonine kinase 11)
- Efna5 (ephrin A5)
- Spg11 (SPG11, spatacsin vesicle trafficking associated)
- S100b (S100 protein, beta polypeptide, neural)
- Adra1b (adrenergic receptor, alpha 1b)
- Pak6 (p21 (RAC1) activated kinase 6)
- Edn3 (endothelin 3)
- Sorbs2 (sorbin and SH3 domain containing 2)
- Sema5b (sema domain, seven thrombospondin repeats (type 1 and type 1-like), transmembrane domain (TM) and short cytoplasmic domain, (semaphorin) 5B)
- Lamb2 (laminin, beta 2)
- Ctnnb1 (catenin beta 1)
- Cdkl3 (cyclin dependent kinase like 3)
- Zeb2 (zinc finger E-box binding homeobox 2)
- Agtr2 (angiotensin II receptor, type 2)
- Myocd (myocardin)
- Spg21 (SPG21, maspardin)
- Nin (ninein)
- Nrn1l (neuritin 1-like)
- Jade2 (jade family PHD finger 2)
- Dclk1 (doublecortin-like kinase 1)
- Kdm1a (lysine (K)-specific demethylase 1A)
- Iqgap1 (IQ motif containing GTPase activating protein 1)
- Pou4f2 (POU domain, class 4, transcription factor 2)
- Sema7a (sema domain, immunoglobulin domain (Ig), and GPI membrane anchor, (semaphorin) 7A)
- Map1b (microtubule-associated protein 1B)
- Usp9x (ubiquitin specific peptidase 9, X chromosome)
- Slit2 (slit guidance ligand 2)
- Cd2ap (CD2-associated protein)
- Edn1 (endothelin 1)
- Meis1 (Meis homeobox 1)
- Hdac6 (histone deacetylase 6)
- Itgb1 (integrin beta 1 (fibronectin receptor beta))
- Igsf3 (immunoglobulin superfamily, member 3)
- Csf1r (colony stimulating factor 1 receptor)
- Prickle1 (prickle planar cell polarity protein 1)
- Gusb (glucuronidase, beta)
- Bsg (basigin)
- Tspan7 (tetraspanin 7)
- Slit3 (slit guidance ligand 3)
- Sirt6 (sirtuin 6)
- Ulk1 (unc-51 like kinase 1)
- Bdnf (brain derived neurotrophic factor)
- Tmem108 (transmembrane protein 108)
- Slc9a6 (solute carrier family 9 (sodium/hydrogen exchanger), member 6)
- Sema3f (sema domain, immunoglobulin domain (Ig), short basic domain, secreted, (semaphorin) 3F)
- Garem2 (GRB2 associated regulator of MAPK1 subtype 2)
- Clstn3 (calsyntenin 3)
- Cobl (cordon-bleu WH2 repeat)
- Gata4 (GATA binding protein 4)
- Map2k4 (mitogen-activated protein kinase kinase 4)
- Ssna1 (SS nuclear autoantigen 1)
- Prkcz (protein kinase C, zeta)
- Tnn (tenascin N)
- Ext1 (exostosin glycosyltransferase 1)
- St8sia2 (ST8 alpha-N-acetyl-neuraminide alpha-2,8-sialyltransferase 2)
- Eif2ak4 (eukaryotic translation initiation factor 2 alpha kinase 4)
- Ndn (necdin, MAGE family member)
- Itga4 (integrin alpha 4)
- Mir124a-2 (microRNA 124a-2)
- Dcx (doublecortin)
- Llph (LLP homolog, long-term synaptic facilitation (Aplysia))
- Dvl1 (dishevelled segment polarity protein 1)
- App (amyloid beta precursor protein)
- Mex3c (mex3 RNA binding family member C)
- Slitrk1 (SLIT and NTRK-like family, member 1)
- Camk2d (calcium/calmodulin-dependent protein kinase II, delta)
- Bcan (brevican)
- Shbg (sex hormone binding globulin)
- Ulk2 (unc-51 like kinase 2)
- Nrn1 (neuritin 1)
- Ctdspl2 (CTD small phosphatase like 2)
- Sema3a (sema domain, immunoglobulin domain (Ig), short basic domain, secreted, (semaphorin) 3A)
- Sh3gl2 (SH3-domain GRB2-like 2)
- Robo1 (roundabout guidance receptor 1)
- Nlgn3 (neuroligin 3)
- Slc39a12 (solute carrier family 39 (zinc transporter), member 12)
- Ccdc134 (coiled-coil domain containing 134)
- Spag6l (sperm associated antigen 6-like)
- Npr2 (natriuretic peptide receptor 2)
- Adcy10 (adenylate cyclase 10)
- Nrp1 (neuropilin 1)
- C9orf72 (C9orf72, member of C9orf72-SMCR8 complex)
- Flrt1 (fibronectin leucine rich transmembrane protein 1)
- Rarg (retinoic acid receptor, gamma)
- Mapt (microtubule-associated protein tau)
